Organism: Homo sapiens
Source: Rat Genome Database disease ontology annotations
Evidence codes: IAGP association of genotype and phenotype

Genes annotated directly (1):
- METTL23 (methyltransferase 23, arginine): IAGP from ClinVar; IAGP from OMIM; IAGP from ClinVar PMID:24501276; 1 more

Disease: autosomal recessive intellectual developmental disorder 44
An autosomal recessive intellectual developmental disorder that has material basis in homozygous mutation in the METTL23 gene on chromosome 17q25.
Identifier: DOID:0081208
Synonyms: INTELLECTUAL DISABILITY, AUTOSOMAL RECESSIVE 44; mental retardation, autosomal recessive 44; METTL23-RELATED CONDITION; MRT44
Parent terms: is a autosomal recessive intellectual developmental disorder
